GO term: positive regulation of nuclear-transcribed mRNA poly(A) tail shortening
Species: Homo sapiens
Database: Gene Ontology annotations
Description: Any process that increases the frequency, rate or extent of poly(A) tail shortening of a nuclear-transcribed mRNA. Poly(A) tail shortening is the decrease in length of the poly(A) tail of an mRNA from full length to an oligo(A) length.
Identifier: GO:0060213
Parent terms: is a regulation of nuclear-transcribed mRNA poly(A) tail shortening; is a positive regulation of mRNA catabolic process
Regulates: positively regulates nuclear-transcribed mRNA poly(A) tail shortening
Aspect: biological process
Evidence codes: IBA biological aspect of ancestor; IDA direct assay; IEA electronic annotation; IMP mutant phenotype; ISS sequence or structural similarity

Genes annotated directly (12):
- AGO2 (argonaute RISC catalytic component 2): involved in, ISS; IEA
- BTG2 (BTG anti-proliferation factor 2): acts upstream of or within, IDA PMID:18337750
- CNOT1 (CCR4-NOT transcription complex subunit 1): involved in, IMP PMID:21278420; IDA PMID:23644599
- CNOT7 (CCR4-NOT transcription complex subunit 7): involved in, IMP PMID:21278420; IEA
- CPEB3 (cytoplasmic polyadenylation element binding protein 3): involved in, IDA PMID:21336257
- EIF4ENIF1 (eukaryotic translation initiation factor 4E nuclear import factor 1): involved in, IDA PMID:32354837
- PABPC1 (poly(A) binding protein cytoplasmic 1): involved in, ISS
- TNRC6A (trinucleotide repeat containing adaptor 6A): involved in, IBA
- TNRC6B (trinucleotide repeat containing adaptor 6B): involved in, IMP PMID:19716330; IBA
- TNRC6C (trinucleotide repeat containing adaptor 6C): involved in, IDA PMID:21984185; IBA
- TOB1 (transducer of ERBB2, 1): involved in, IDA PMID:21336257
- ZFP36 (ZFP36 zinc finger CCCH-type): involved in, IDA PMID:10330172; IEA
